# PMC6616130-Table 5.xlsx-Up Hypermethilated-Only VAT

Organism: Homo sapiens
Source: Enrichr library Rummagene signatures
Set type: gene sets mined from supplementary tables of open-access papers
Resource: https://rummagene.com/

Labelled up (883):
ZMYM4, FXYD2, BICD2, PRDM6, TAF13, SFRP4, PPFIBP1, TGOLN2, ATP8B4, OR13C9, KSR1, GATM, NELFA, SPEM2, NKX2-2, ZDHHC14, SPSB4, NID1, MAP7, GALNT9, PAX3, TMEM207, NCALD, MCTP1, ZNF646,
DLX5, CTAGE1, DOCK1, ADAMTS10, DEDD2, CARM1, EBF1, FBRSL1, SKAP2, VPS52, APBA2, UNC5D, SRGAP3, SLC37A4, WT1, CSNK1A1, FBXO48, CEBPZOS, CREM, ITGB2, MUC16, SYN3, ZNF354A, ENOX1, STAT5B,
CASTOR2, HPSE2, EDEM1, IKZF2, SLCO5A1, COL25A1, ADORA2B, STK3, AAK1, NEK9, RPL21, ANXA11, AOPEP, FAM86B2, HIVEP2, ETV4, LHFPL3, DAPL1, ZNF280D, PHACTR4, RYR1, DISC1, NEO1, MTURN, TRPM1,
DDX43, ATM, NAA25, MYO16, CAMK2A, FKBP1B, MCF2L, MGAT5, UBE2D1, PLXNA1, TNFRSF9, NPHP4, KEAP1, AKR1B1, NRG1, CLIP4, PAIP2, HLTF, NKD2, SULT2B1, RAB17, GNA15, FAM168A, MEIOSIN, ZNF365,
TAF4, KATNAL1, ESRRG, MYO1C, CTAGE8, AKT2, UMOD, SLC67A2, MX1, TRIM56, GET1, TEAD1, CCDC7, FNDC5, ATP6V0A4, ZFYVE28, CAMK4, PITPNC1, ZBTB12, STRAP, ENO1, PTK2, STIM2, LPXN, CILP2,
CTAGE15, IL17RE, HSD17B4, NAALADL2, VMP1, VSX1, WWOX, PRR23A, LYPD1, CHTOP, PEX13, GRM5, SWSAP1, TMEM200C, LUZP1, SIAH2, ADAP1, RPL30, PSMB8, CIAO3, ITIH1, N4BP2, GGACT, PCNT, CHODL,
ACSBG1, XKR5, GALNTL6, DPH7, IL10, GABRG3, PACS1, HSP90AB1, FAM20C, PGBD5, CLCN3, NYAP2, MAD1L1, SLC12A7, DOK7, POU2F2, DENND1A, LRP6, NEK7, LRRC56, CERT1, PHLDB1, CCNG1, PDE3A, STRN,
CTAGE6, RNF150, ASCL2, NRXN3, TBC1D8, CCNA1, ANKEF1, DNAH3, XRCC1, TRANK1, CSMD2, NME1-NME2, GALNT13, POU2F3, EIF3G, PRR23B, TRIM26, HAUS8, SPOUT1, MED10, FNDC1, BLVRA, GALNT18, IGSF21, LIPC,
ABCG8, FLT1, EAPP, PPFIA1, MAN1A1, ANGEL1, CMC2, FAM86B1, DNAH10, NME2, IL12A, CDC42BPA, TATDN2, MMP17, VWA1, S100A2, NFYC, BCAP29, PDE4D, MYO18A, GNAI3, MADCAM1, ANKRD11, BSCL2, MCC,
KCNN4, CASP14, ANAPC10, CASR, ZC3H12A, NCOA6, SLC6A19, SCLT1, FNBP1, SYT3, BATF3, KLF7, CSMD1, VAC14, MVP, PTPN20, CASTOR3P, CPNE2, PYCR3, CREB3L3, DGKH, PEBP4, NEU1, TLR1, NCLN,
SFT2D3, TOX2, GOLGA4, SLC39A11, CAPN8, FYN, PCNX3, REX1BD, CNTN2, MCEE, FAM53A, ATG7, RNF139, MIF4GD, ADGRD1, TIGD4, NABP2, ALG10, PIEZO2, POLG2, PRSS55, CPA5, DCTN1, RAB28, CCDC150,
KDM2B, EBF3, CDK5RAP3, TUBGCP2, CLDN15, P2RY6, CARD9, BCL11A, CNTNAP5, LRRN4, METTL15P1, TUBA3C, LILRB2, SNX2, PYCARD, KCNQ2, ZNF709, ZMIZ1, SECISBP2L, SLC38A9, PRR23C, EFCAB10, CDIN1, VGLL4, ACSBG2,
EMX2, TMBIM6, BMAL2, SRPRB, ASAP1, PCSK5, PIK3C2A, RUNX1, CLNS1A, LRRC43, SLC35F6, XXYLT1, LILRB5, PRKCB, HS3ST2, CASKIN2, IGF1R, ARHGEF25, GPR18, KCNK10, OLFM4, GATC, ADAM28, FANCA, UBAC2,
APOL3, LGALS9, FBXO32, KRT28, GSE1, OCA2, RRP12, APC2, TLE1, CHD3, STMND1, TTC34, SBNO2, SLC28A1, TBCD, KCNMA1, TXNRD3, EIF3B, FGFBP3, PRDM15, NFX1, ME3, ZBTB16, EEF2KMT, EEFSEC,
MED9, ABCA2, HIVEP3, FARS2, GALNT17, ISCA1, HOXA9, IL7, SDAD1, PPAN, ITPRIP, CCNB1IP1, TLN1, SMOX, PTPN11, MATN3, CCKBR, HECW1, SLIT3, ALDH3B1, GPATCH2, PRNP, FUT9, UNC5B, APOL1,
TRUB2, CNTN5, CDK20, DYM, SLC25A30, NUS1, IL4I1, RPL4, SLC22A23, SPRED2, CDKN1C, COLEC11, NPAS3, NCMAP, PCGF3, CASS4, TRPS1, ETS1, MYH9, PPAN-P2RY11, SHISA7, FMN1, ABCG4, NT5DC1, SAA4,
TUBA3D, NCOR2, SSR3, TNS3, OSM, TMEM209, CEP76, RAB31, NSUN5P2, GRB10, UPP1, ABI3BP, ITGAD, APOL4, SEMA6B, GPR152, KHDC3L, RARB, SLC2A3, UQCRC2, SLC13A1, RARRES1, TAP2, RPS8, LILRA1,
GPBP1, AHRR, PLCE1, FBF1, ST7, TTC13, LILRB1, COL9A1, BBS1, CAV2, LRFN2, CD226, TSPAN9, CALHM6, VAV2, OSBPL5, TBC1D7, OSBPL11, SDHA, PRPF31, RTCB, KIDINS220, GABBR2, THSD7B, TRIM55,
TBC1D10A, ANKRD28, NFATC1, CEP57, SAG, RPS15, PPFIA2, METTL15, TBX15, CUBN, NEIL3, SBF1, TM4SF1, MOB3A, BACH2, ABLIM3, SLC2A14, CPNE8, ID2, SF3B3, SHISA6, BPHL, CFAP251, RIPK1, SDC1,
LILRA6, OLFML2B, MIA2, TLE3, CLMN, MED8, CD4, ACAD8, PIGBOS1, APOC2, CASP2, HHEX, KLF12, SMYD5, AGRN, PRDM12, FGF10, ERLIN1, WDFY2, TYW1, PC, CTAGE9, JAM2, SELP, SESN3,
SIK3, PGAP2, GALNT7, SERGEF, ATXN1, SHANK2, SLC25A27, RHOT2, ATP6V1A, CD300LB, ADPGK, ROBO1, ANKIB1, OCLN, PRDM11, HPCAL1, FGF18, CBFA2T3, SRP54, SEL1L3, ABLIM2, COL16A1, MICAL2, SNX29P2, SLC19A1,
FNBP1L, PGM2, MAP3K5, FYB1, BLCAP, UNG, EIF4G3, EFR3A, PSMC6, SLC5A10, CSGALNACT1, ANTXR1, KCNQ1, PALLD, TOP1MT, ADGRV1, MARCO, CES3, ESR1, CACNA1B, CPNE6, CLRN3, TMEM39B, MALL, CDYL,
CAMK1D, IL1R2, CTNNA3, KDM4C, MMP2, GUCA1B, YPEL5, KCTD17, YJEFN3, APP, ALLC, NGF, RORA, ATP5MGL, TFR2, PEX14, FNTB, KIAA1217, FBXW10B, DUSP19, GNL1, G3BP2, PLEKHA6, NIPAL3, HSP90AB3P,
LILRA2, GTF3C6, SETD7, NDRG1, NSUN5, CTAGE4, LAT2, TGM2, NMU, QTMAN, EEIG2, KATNIP, AXL, RBFOX3, GLIPR2, NRG3, SRCIN1, SUB1, AMOTL2, ECHDC1, TOX, CUL1, FBXL18, DOCK10, HNRNPA3,
CYBC1, LRP1B, EIF4E3, STEAP3, NEMF, AJAP1, VTI1A, SLC18A1, VPS53, AFF1, PET117, MCM10, SCAP, NUP35, SHFL, LHX8, PSD, ZMAT4, NYAP1, STRIP1, STOM, FKBPL, ALX4, KITLG, SLC39A4,
H1-8, ARHGAP24, GCNT2, TUBGCP3, IL16, NRROS, SEC16A, SLC35F3, HOXA7, LILRA4, TEX19, ADCY1, NT5DC2, LTB4R2, FAM163A, FAT3, APTX, STARD5, KNDC1, SFMBT2, NRM, C4BPA, ABCC3, INTS7, MICALL2,
IPMK, CXCL16, TRIM21, JARID2, NCAM1, CHRM4, SORCS2, ZC3H7B, PTPN7, GPC1, DLG2, PRPF40B, PCBP2, DPH1, NXPE3, UNC93A, AXIN1, PLXDC1, FER1L6, SOX1, CAMKK1, FOXP1, ROR1, TECTA, DEAF1,
TBX21, ARHGAP26, PNKD, LPIN2, ATP7B, NUDCD3, RNF141, HOXC8, TRIP13, FER1L5, HAGH, GLI3, SERPINB6, FGFR1, FZD6, GFOD1, HAMP, MTUS2, RACK1, MECOM, EPHB3, TTC7B, PITX2, MX2, RRBP1,
S1PR4, NALF1, ATF6, TMEM176B, LGALS9C, PPP3CC, ENC1, SBF2, NEFM, NME2P1, TFIP11, ATXN1L, RGS14, TRIM60, SP9, FOSL2, RNASEK, CYP7B1, CDK6, BLM, MRPL1, MRPL54, SHMT1, DNAH17, PHLPP1,
SEC14L1, PHB2, APOL2, FLNC, STAM, RGS7BP, SLC8A3, TCERG1L, RPS6KA4, LILRA3, CYB5D2, RSPO2, FAAH, OTUD4, KRCC1, TFAM, GPR132, WDFY4, DST, ADARB2, TMEM63A, TACSTD2, TANK, MAST1, LSR,
SLC16A14, ASPRV1, ROPN1L, ALG10B, OR4C16, RAB27A, CEP85, EFCAB6, DLGAP3, TRIM39, HOXC10, JAG2, NXT1, ULK1, PRR5L, EHBP1, KCNA6, RTN4RL1, HOXC11, TST, COL13A1, KMO, ENPP1, GMDS, ZBTB20,
QTGAL, BRINP3, CMIP, CHN2, DLG4, OTUB2, BRD1, AMPH, COL6A3, TYW1B, ZFYVE19, PADI1, TNNT3, RPS12, TSPAN15, FIGNL2, GRK3, IRAK3, HS6ST1, CD82, KCNAB2, MAN1C1, SLC7A8, GULP1, FBXO47,
COBLL1, SLC6A2, PDPK1, PTX4, NRCAM, SLC44A5, PALM2AKAP2, SPAG9, ZCCHC8, ORC2, NEDD1, SF3A3, CHL1, SPC24, MYH11, SLC39A1, CPD, COX7B2, KIAA1549L, RALGAPA2, CUL7, NFASC, KCTD19, TRAPPC9, UBE3C,
PHACTR3, PKD1L2, SAP25, NOL4L, CHURC1-FNTB, NPAS2, CDCA7L, CPQ, CCRL2, ITSN2, PARP4, CDHR1, TIMP2, CCNB2, CEBPE, MBD1, CFAP46, GLIS3, ATP5MG, SNX29, VIPR2, SLC25A35, ANK3, INAVA, TUBGCP6,
COLQ, CLSTN1, RUFY1, CDH4, CDH23, KIF16B, KCTD10, CEACAM21, KCNB2, CSK, GPR65, PCDHB5, TBCE, KANSL1, APOB, PBX4, GFPT2, ACSL1, LGALS9B, ZMYND10, MPDZ, AIP, DLG5, UNC5A, GPR55,
FBXW10, RGL2, PSMB9, GALR2, PDPK2P, APPL2, BLZF1, PTGIR

Study: PMC6616130
